Gnas
Mus musculus, miEAA, NPInter mature

microRNAs (9):
- mmu-miR-138-5p
- mmu-miR-423-3p
- mmu-miR-484
- mmu-miR-1958
- mmu-miR-1961
- mmu-miR-678
- mmu-miR-876-3p
- mmu-miR-1904
- mmu-miR-149-5p
